# normal growth on chromium

Organism: Schizosaccharomyces pombe
Source: PomBase single-locus phenotype annotations

A phenotype in which vegetative cell population growth is normal (i.e. indistinguishable from wild type) in a medium containing chromium ions.

Genes whose perturbation gives this phenotype (8):
- ubc13 (ubiquitin-conjugating enzyme Ubc13): ubc13delta (deletion, competitive growth assay) PMID:30148840
- hrq1 (RecQ type DNA helicase Hrq1): hrq1delta (deletion, competitive growth assay) PMID:30148840
- rhp18 (postreplication repair E3 ubiquitin-protein ligase): rhp18delta (deletion, competitive growth assay) PMID:30148840
- pso2 (DNA 5' exonuclease): pso2delta (deletion, competitive growth assay) PMID:30148840
- apn2 (DNA-(apurinic or apyrimidinic site) lyase APN2): apn2delta (deletion, competitive growth assay) PMID:30148840
- rev3 (DNA polymerase zeta catalytic subunit Rev3): rev3delta (deletion, competitive growth assay) PMID:30148840
- rhp14 (DNA repair protein): rhp14delta (deletion, competitive growth assay) PMID:30148840
- nth1 (DNA endonuclease III): nth1delta (deletion, competitive growth assay) PMID:30148840

Identifier: FYPO:0006679
Synonyms: normal cell population growth in presence of chromium; normal cell population growth on chromium; normal cell population growth on chromium ion; normal growth on chromium ions; normal vegetative cell population growth on chromium
Parent terms: is a normal vegetative cell population growth
